Disease: angioedema
Species: Rattus norvegicus
Database: Alliance of Genome Resources disease annotations
Description: A skin disease characterized by one or more areas of well-demarcated, non-pitting edema of deep subcutaneous tissues.
Identifier: DOID:1558
Synonyms: angioedemas; angioneurotic edema; angioneurotic edemas; angioneurotic oedema; Giant Urticaria; giant urticarias
Parent terms: is a vascular skin disease
Child terms with annotated genes: acquired angioedema (4); hereditary angioedema (10); vibratory urticaria (1)
Evidence codes: IEA electronic annotation

Associated genes (2):
- F12 (coagulation factor XII): implicated via orthology, IEA based on F12 (Hsa)
- Serping1 (serpin family G member 1): implicated via orthology, IEA based on SERPING1 (Hsa)

Further genes annotated to more specific terms (10):
- Adgre5 (adhesion G protein-coupled receptor E5)
- Angpt1 (angiopoietin 1)
- F2 (coagulation factor II, thrombin)
- F7 (coagulation factor VII)
- Hs3st6 (heparan sulfate-glucosamine 3-sulfotransferase 6)
- Kng1 (kininogen 1)
- Kng2l1 (kininogen 2-like 1)
- Myof (myoferlin)
- Plg (plasminogen)
- Xpnpep2 (X-prolyl aminopeptidase 2)
